Organism: Homo sapiens
Source: DisGeNET, all sources
Class: Congenital Abnormality

Score 0.3 or more (1):
COL2A1

Score 0.1 to 0.3 (5):
CCN6 HAPLN1 HSPG2 CHST3 TRAPPC2

Score below 0.1, mostly text-mined (9):
ACAN CD38 COMP GLB1 SULT2A1 ZAP70 SMARCAL1 TRPV4 CANT1

Disease: Spondyloepiphyseal dysplasia, congenita
UMLS: C2745959
